Organism: Homo sapiens
Source: Harmonizome dataset HMDB Metabolites of Enzymes
Set type: metabolite
Association: protein-metabolite associations by manual literature curation
Measurement: association by literature curation

Genes (34):
PNLIPRP1, MTTP, MOGAT1, PLB1, DGAT2, MGLL, PNLIPRP2, CPT2, P4HB, APOE, APOA1, DGAT1, LPL, LIPE, APOC3, CD36, APOB, CPT1B, MOGAT2, SLC27A1, LIPA, MOGAT3, PNPLA3, APOA5, PNPLA4,
CPT1A, CEL, LIPF, APOA4, LIPG, PNLIP, CES1, CETP, LIPC

Set: TG(22:0/18:2(9Z,12Z)/22:5(7Z,10Z,13Z,16Z,19Z))
Link: http://www.hmdb.ca/metabolites/HMDB46653
